Organism: Aspergillus nidulans FGSC A4
Source: Gene Ontology annotations
Aspect: molecular function
Evidence codes: IBA biological aspect of ancestor

Genes annotated directly (1):
- dspD (protein msgA): enables, IBA

GO term: MAP kinase tyrosine phosphatase activity
Catalysis of the reaction: MAP kinase tyrosine phosphate + H2O = MAP kinase tyrosine + phosphate.
Identifier: GO:0033550
Synonyms: tyrosine-specific MAP kinase phosphatase activity
Parent terms: is a protein tyrosine phosphatase activity; is a MAP kinase phosphatase activity
